Organism: Escherichia coli K-12
Source: Gene Ontology annotations
Aspect: biological process
Evidence codes: IDA direct assay

Genes annotated directly (1):
- caiT (L-carnitine:gamma-butyrobetaine antiporter): involved in, IDA PMID:12163501

Further genes annotated to more specific terms (1):
- proW (glycine betaine ABC transporter membrane subunit ProW)

GO term: carnitine transport
The directed movement of carnitine into, out of or within a cell, or between cells, by means of some agent such as a transporter or pore. Carnitine is a compound that participates in the transfer of acyl groups across the inner mitochondrial membrane.
Identifier: GO:0015879
Synonyms: vitamin Bt transport
Parent terms: is a amino-acid betaine transport
Child terms with annotated genes: (R)-carnitine transport (1); carnitine transmembrane transport (2)
